# MSN_210, allen brain

Organism: Homo sapiens
Source: Human Reference Atlas ASCT+B tables
Organ: allen brain
References: Siletti, Kimberly et al. 2022. "Transcriptomic diversity of cell types across the adult human brain." bioRxiv. https://doi.org/10.1101/2022.10.12.511898; https://doi.org/10.1101/2022.10.12.511898

Gene markers (3):
- LINC02137 (long independently transcribed non-coding RNA 2137)
- LINC02822 (long independently transcribed non-coding RNA 2822)
- RP11-286O1.1

Located in: basal forebrain
